PMC7705238 F2
Homo sapiens, Enrichr library PFOCR Pathways 2023

Study: PMC7705238
Set type: genes read from a pathway figure of a published paper
Resource: https://pfocr.wikipathways.org/

Genes (9):
- FLG (filaggrin)
- IL22B
- CCL20 (C-C motif chemokine ligand 20)
- S100A9 (S100 calcium binding protein A9)
- CCR6 (C-C motif chemokine receptor 6)
- IL22 (interleukin 22)
- S100A7 (S100 calcium binding protein A7)
- NLRP3 (NLR family pyrin domain containing 3)
- S100A8 (S100 calcium binding protein A8)
